# negative regulation of myosin-light-chain-phosphatase activity (GO:0035509)

Organism: Rattus norvegicus
Source: miEAA, GO Annotations indirect mature

microRNAs (2):
rno-miR-133a-5p, rno-miR-199a-5p
